Signature: Leukemia_San
Species: Homo sapiens
Database: GeneSigDB
Description: TableS2 Total analysis of genes differently expressed between CD34+ cells of CML patients and healthy donors
Tissue: Leukemia
Study organism: Human
Platform: affy_U133A
Source paper: PMID 18537972, TableS21

Genes (1013):
FZD7 CALD1 OR11A1 MAGEA12 MYBL1 CYP3A7 ZFYVE9 MUC4 ANXA2P3 HADHAP1 CNPY2 HECTD4 NAA10 KDM6B PECAM1 ADA2 TASL AMELY BOK SNAP25 TSEN34 IBTK GRK6 RAB22A ITGA2
FCER2 FTL AHI1 IFNA17 GPR173 INA SLC2A2 YWHAH-AS1 THOC2 HIGD1A PIP5K1B PC KAT6A CDC42BPA SELENOP AMPD1 MMP23B CPA2 ZMYND8 PACRG RNGTT TMEM14B BATF3 AUTS2 RAB32
AP4S1 TTC33 CRISP1 SETD4 STAT3 ZNF23 IL33R AC011333.1 MTMR4 DLAT FGF20 CLIC4 HAL RUFY3 MAK ANKMY1 INTS15 ATRX VAMP2 ECE2 IRX5 LMNA PLCG1 TRAPPC12 ZNF787
ATP5ME RXRB IGFBP5 RP11-560G2.2 MCM3AP CD86 PHF20L1 SORL1 GABRA4 ESD PTGDS MDM2 TRPC3 DDX28 ZNF407 EXOG PRRC2B WARS1 TBPL1 FCN3 GDAP2 CAMSAP1 RP13-225O21.3 HNF4A EGR4
PTHLH ITGB7 SSX4B UCKL1 PLS1 CELF3 PDYN SETD3 CMAHP IL2 LUC7L3 UBE2I LAT PARP2 NTRK3 SQLE HMGCS1 NGB CDK6 BMS1 HBP1 DACH1 HSF1 NOD1 MYOD1
ADGRL2 GRN CORO1B BRINP1 CFD HFE ITGA3 NREP HNRNPCL1 ACHE KPTN RRN3 CYP2A7 TAGLN3 MIOS AL355999.1 AFF4 MRPS30 RBM19 ZMYM2 FGFR2 NRF1 MRPL13 GYPE LEPROT
KLC1 RND1 RBBP6 MZF1 VIP ELK3 FUBP1 PMS2CL SUB1 ATP12A IRAK4 PTCRA SH2D2A CTBP2 DNM1 ASCL1 MARCO TBC1D13 FZR1 TOR1B ACAT2 UBE2D2 CREB3 SNX3 TNIK
C11orf24 CD163 CA7 REL AC003989.4 SLC4A5 ZNF286A DOCK6 BMP2K PAGR1 NDST4 ACTR6 AAK1 IK TBC1D2B PLXNA3 PPIP5K1 PLD1 ACP1 SLC38A12 PCDHGC3 AAMDC USP1 USP14 FEV
TSC22D4 DVL1 FRAS1 GABRB2 ZSCAN12 KIF20B CAPRIN1 SRSF7 IGSF9B OCLN ATG13 SLC35G2 SNAPC4 NACC2 HACD3 RNF39 PGK1 MYOF FGF17 ITPKC RAB27A AMBP TMEM87A KIR2DS4 CIZ1
ZDHHC3 DZIP3 NIPA2 NUP210 SLC7A8 PKN1 SLC35H1 PRRX2 QKI PDGFC OXCT1 TAF6 CAT GPRC5B MAPK8IP3 RPS3 YIPF6 YEATS4 BCAS1 INPP5K APLP2 CTNS GRM5 TBCC ANKS1B
ARHGAP11A EFCAB13 AC124303.3 CTH TM9SF4 GFI1 SPRR2G CCL27 TMPRSS15 PTP4A1 KLHL5 KCNQ4 HSD17B1 ARHGEF9 RAB14 RNF24 TERT PCDHA9 PIGK FAT1 KLK2 ARL4D GTF2A1L HEMK1 ALG13
ZNF623 MASP1 COL1A2 SPATA1 MTARC1 TSC2 DAPK2 CHRNA10 DUS4L SPTB IFIT5 TMEM204 TRBV5-2 CA4 HOXA7 ING1 SEMA4G IRF8 SECTM1 FRMD4A PDE4C MYB SMARCB1 BRAP WIZ
EPN1 EXTL3 ATPAF2 TBC1D5 FAM120C SHH NAP1L2 SOCS7 HDAC4 PTPN4 EDF1 SPHK2 RREB1 SLC12A7 ZNF391 PI4KB CAV1 NCAPH SENP7 CYP39A1 POU2F2 TTC9 ZFYVE26 MCAM XPNPEP2
MYO1D TARDBP THAP4 TREML2 MUC3A NPPB DEPDC1 PHF20 TBCB GLCE IGF1R VRK3 FRZB COMMD10 RP11-645C24.2 FNDC3B RMND5B RALGAPB TRIM14 SSX2IP ATP10D LYVE1 C1QTNF3 SOHLH2 TOP2A
ATG9A AL359757.1 VBP1 NUP88 MYCLP1 SMPD2 COL4A5 RBM7 RAP1GDS1 ATP13A1 YOD1 MR1 PFKFB4 PIK3R2 RNF103 AKAP4 DEAF1 EVA1B NCR2 ZNF423 CFAP298-TCP10L SUMO1 COL3A1 RBP1 PDCD6
CSPP1 ABCC9 NBPF20 MMRN1 PSMC1 KDM4B SLC16A3 SLC46A3 PML ZSCAN18 HLA-A ADAMTS9 ARFGEF1 ZMYND10 DESI1 MT2A BMP8B TSLIG3A ELP1 FAM53B EPOR JMJD6 POMT1 MT1A ERCC3
DNMT3A COPZ2 SERGEF PIGH SCEL FOXP3 PHKB DUSP3 CFLAR GREB1 THOC5 LDB1 MYLIP U66061.38 HOXA4 CSH1 CDX1 HLA-C RACGAP1 TLR3 PLOD1 KIF13A TSSK2 NOVA1 HLA-DQA1
DZIP1 LDOC1 DBNDD2 CXCL11 MCFD2 DCT ETV2 FAM89B GRM4 SKIL RIOX1 LRP6 CTNND1 GALNT14 A1CF DCAF15 SLC35D2 RAB35 RARG NET1 CYP7A1 ARHGDIG SEMA3B MYBPH PCDHA5
FASTKD1 5S_RRNA AC139256.2 ATXN7L1 DIAPH2 NCBP1 RP11-248N6.1 CCDC40 TCF4 TRIB2 CSRP1 ATF7IP CXCR4 AGO1 SCAND1 RUBCNL ZSWIM8 KDELR2 UTP25 CD302 JCHAIN SCAF11 GLO1 TMCC2 PPM1F
MB HGF PTPRA IGHM SLC22A17 CTSC ASAH1 SPDL1 CPSF6 PNLIPRP1 PALMD PPCDC C7orf25 SERTAD2 FGF12 CUX1 SSR2 RNF115 BTG1 SCRN3 AGA TRIP6 ZEB1 PRKCA TTC38
GSTM5 MAPKAP1 TMED9 TNFRSF21 TRAK2 POP4 SHFL NCOR1 BUD31 PRDX3 NSUN5 SCNN1A MACROH2A1 CDC27 SLC25A14 COX5B TGFB2 ITGB1 CIRBP GTPBP4 MNAT1 TRIM9 OVOL1 TRPM3 HOXB6
CRTC1 SPTAN1 SLC48A1 MLXIP DCUN1D1 PIK3IP1 CDY1 BNIP1 TFAM DAPK3 LPAL2 CD28 ATP5MC3 EVI5 THG1L ATAD2B HHEX LRRFIP2 RABGAP1 CXCR3 DGCR2 S1PR5 MED27 HOXB13 MANBA
CCR9 PHTF1 GPR107 NFIX AASS DIPK1A CNKSR1 MIR671 EPPIN TWF2 KLHL29 HLA-F MELK CCL5 BFAR CELA3A GJB3 RPS6KA6 SUMO3 PBXIP1 MED14 CNGB1 OSBPL3 DECR2 MAN2A1
KCNQ3 TMEM254 GNB5 KPNB1 FCHO1 HTR4 FLT3 IKZF2 HLA-J RFPL1S FANCA PRR14 DCC TNP2 PSG2 PDE7B PTOV1 CYBRD1 ILKAP CNTN6 FBN1 WSCD1 LMAN2L NTRK2 CTAGE11P
KIAA0408 SEPTIN8 KPNA1 FBXW2 SEC24A RADX DMWD TRIO TNK2 ARID4B XKR8 TENM1 STK38 SKAP1 RGS12 PDE4A LARP6 PLA2G1B KLK9 LPCAT4 ST14 INPP5B ITGB4 HOMER3 H2AP
FGL2 PTGS1 SOCS1 ABCC8 TACR1 GAP43 TMEM120B CNIH3 FASTK CD1C PCBP1 HNRNPR KIF5C NPHS2 CYP1A1 IGKV1-37 PAK5 BFSP2 FBXL4 GAL3ST4 L3MBTL1 TIAM2 NSF SEL1L ARHGEF7
C6orf120 BCAS3 CDCA4 MRPL15 GLI1 TMEM164 PTPN2 CACFD1 ZNF696 TOR1AIP1 CACNG2 SYN3 ZNF592 RP11-661A12.7 IQCE CYBC1 AFAP1 COX7A2P2 GAS2 DES ARHGEF4 SATB2 COL4A6 PLPBP ZHX2
MTAP ZFP36L2 KCNJ10 DYNC2LI1 MAU2 BRD2 GGA2 ENGASE ABCB1 LMTK2 EXOC3 SEC62 CCR3 WT1-AS GASK1B SLC35E3 SMC3 HSPE1 CDK2 INVS ATRNL1 WNT2B ADCY8 ERG PEX10
HSD17B6 PRSS3 BICRAL PGAP1 CELSR3 OSBPL1A SPECC1L RRAD ACP6 PDSS1 PIGO COL13A1 CCK LOX GRP PDS5A ESYT1 MS4A4A METTL5 SLC12A2 POLD1 DISC1 NIPBL KRABD4 SMUG1
FBP2 SPRR1A RP5-1068E13.3 DNAJC4 ZNF219 CD7 CTSK APBB2 CCDC30 ATP8A1 TASOR2 INPPL1 ARHGEF38 ARL14 EIF4G2 AIP EDEM2 PHF2 ESRP2 DDX52 PTPRD BMP6 GOLGB1 TGS1 CTDP1
DNAJB12 NRP1 SLC35G6 ATN1 FBXL2 AC132216.1 ACO1 GPR21 SNW1 RAB15 ABCD3 H2BC11 SMAD5 RBM4 S100B RNU1-1 WDFY3 CD8B DOP1B UGT2A1 Jose-Eneriz08_1151genes SGSM2 PLCB1 C8G SRRT
LBP RASSF1 OAS1 SOX13 PAFAH2 QTGAL KLRK1 MS4A6A KBTBD11 CEL LRFN3 KCNJ8 CLEC11A MED13L RNF10 CYP2A6 NR6A1 USF2 KRT24 CERK FXYD7 ZNF451 TLE2 ZNF236 MYT1
ALPL P2RY6 GRM1 IMPG1 POMGNT1 UNC5B PAWR ELL2 ACSL3 KIF20A MACF1 NDUFA5 MTMR7 SPSB3 TSPAN1 HLCS TIMM17A BCR ARHGEF26 HOXA5 RABAC1 ZFPL1 PTN DBP HPN
IFT27 GLG1 NR3C1 APTX RTL8A OAT METTL22 NOX4 STAT4 THAP9 MEAK7 ABCA3 CDKN1C KIR3DS1 CFAP410 CUL9 OS9 OPN3 HCFC1R1 SKP1 RP11-244H3.2 SUGP2 LILRP2 FER PDE8B
GNG7 SKP2 STATH RAB11FIP2 BCKDK C11orf71 RFXAP RFC2 NEBL PIP5K1C EXO1 ZNF749 BACE1 CNPY3 GART TSPAN6 USP9X NDST3 MLANA EGLN1 PVR FES TBCD ELF3 SAPCD1
SAP18 PSMB2 HSD17B3 TAPT1 TFAP2A CCND1 TASOR EDN2 TLX1 C6 TECPR2 ANTXR1 HAAO EDNRB ZBTB7A PLEKHH3 NRXN1 FOXO3 SIK3 ELOVL6 DAZAP2 AC010531.1 CHAD RRAS2 CHD3
PTCH1 VPS35L UBE3A LIPT1 CARD10 ANAPC13 ABCD1P2 NEURL1 CROCC CEACAM7 HDDC2 RABEP2 OCRL ARHGEF2 MUC1 PUM2 HMX1 SSTR3 CPD CCNJL CD37 GULP1 GRIA2 CAMKMT MINK1
SEMA5A IPO13 ACACB FNBP1 ADAM10 PRKG1 CENPF PPP3CC MOGAT2 BCHE SERPINF1 ILRUN EGF MVB12B LDHC SNCAIP UCP1 VCY GRAMD4 TARS2 DOC2A CRYAB SHCBP1L ZNF180 PMAIP1
NFATC1 GLUD2 NEB SMARCA4 FXYD5 CYP2F2P COLEC12 MIA2 MTX2 TMPRSS5 PGA5 H6PD PSCA PPFIBP1 CCT8 PARL PIK3R1 CNPPD1 DELEC1 SLC9D1 PFDN2 LRCH1 NPY1R MADD TOP1
MAPK11 JAK3 LAMA4 TSPAN9 COL2A1 SMARCD1 MAOA TRIM5 CTD-2269F5.1 CBX6 RP6-149D17.1 TSKS PLPP1 ZNF45 MTRF1L KCNA6 MYCL TRIM27 PCGF1 MFAP5 DMPK TLL2 TFEB RB1CC1 WDR45B
VIPR2 SLBP KCNH4 VTCN1 GLT8D2 HLA-G CFB IFNAR2 LY75 ATP1B2 GRK2 SUCLG1 TSBP1
